Compound: BW-245C
Species: Homo sapiens
Database: Probes & Drugs

Targets (4):
- HPGDS (hematopoietic prostaglandin D synthase): biochemical pActivity 9.4
- PTGFR (prostaglandin F receptor): biochemical pActivity 5.77
- PTGER4 (prostaglandin E receptor 4): biochemical pActivity 6.88
- PTGER2 (prostaglandin E receptor 2): biochemical pActivity 6.66
